Organism: Gallus gallus
Source: Gene Ontology annotations
Aspect: biological process
Evidence codes: IBA biological aspect of ancestor; IEA electronic annotation

Genes annotated directly (1):
- CSNK2A2 (casein kinase 2 alpha 2): involved in, IBA; IEA

Further genes annotated to more specific terms (44):
ANAPC5, ANAPC7, ATM, BUB1, BUB1B, CDC16, CDC23, CDK5RAP2, CHFR, CUL3, DYNC1LI1, FBXO5, GEN1, GSG2, KLHL22, KNTC1, LCMT1, MAD1L1, MAD2L1, MAD2L1BP, MAPK15, MOS, NCAPG, NCAPG2, NDC80,
NSMCE2, NUMA1, PLK1, PLSCR1, PRPF4B, RAD21, RB1, SKA3, SMC4, SPDL1, TEX14, TPR, TRIP13, TTK, USP44, XRCC3, ZNF207, ZW10, ZWILCH

GO term: regulation of chromosome separation
Any process that modulates the frequency, rate or extent of chromosome separation.
Identifier: GO:1905818
Parent terms: is a regulation of chromosome segregation
Regulates: regulates chromosome separation
Child terms with annotated genes: regulation of mitotic sister chromatid separation (36); regulation of meiotic chromosome separation (4); negative regulation of chromosome separation (22); positive regulation of chromosome separation (16)
